peptidyl-lysine butyrylation (GO:0140067)
Mus musculus, miEAA, GO Annotations indirect mature

microRNAs (8):
mmu-miR-132-3p, mmu-miR-17-5p, mmu-miR-26a-5p, mmu-miR-344e-3p, mmu-miR-344d-3p, mmu-miR-410-3p, mmu-miR-20a-5p, mmu-miR-590-3p
